GOBP_POSITIVE_REGULATION_OF_REGULATORY_T_CELL_DIFFERENTIATION
Homo sapiens, MSigDB 2026.2.Hs, GO biological process

positive regulation of regulatory T cell differentiation

Exact source: GO:0045591

Members (20):
AMBRA1 BCL6 CD46 CR1 DUSP10 FOXO3 FOXP3 HLA-DRA HLA-DRB1 HLA-G IL2 IL4I1 KAT5 KLHL25 LILRB2 LILRB4 SOCS1 SOX12 TGFB1 VSIR
